locally
Homo sapiens, Harmonizome dataset GeneRIF Biological Term Annotations

Set type: biological term
Association: gene-biological term associations from literature-supported statements describing functions of genes
Measurement: association by literature curation

Genes (210):
ABCB1, ABCC1, ABCC4, ACE, ACKR1, ADAM10, ADAM12, ADAM17, ADH1A, AFP, AGT, AGXT, AKR1C2, AKT1, ALDH1A1, ANXA1, APLN, APP, AQP1, ATM, AURKB, BAX, BIRC5, BMP7, BRCA1,
BRCA2, CA9, CBS, CCN1, CCND1, CD44, CD69, CDH1, CDH3, CDH5, CDKN1A, CDKN2A, CFB, CFLAR, CHGB, CLASP1, CLASP2, CMKLR1, CPA6, CRH, CRHR1, CRHR2, CRP, CSPG4, CTH,
CTNNB1, CTSS, CXCR4, CYP19A1, CYP27B1, DRD1, DRD2, ECE1, ECT2, EGFR, EPB41, ERBB2, ERCC1, ESR1, ESR2, EZH2, EZR, F10, F2, F2R, FBXW7, FCGRT, FGF19, FLNA, FLT1,
FLT3LG, FOXC1, FOXL2, FOXP3, GDNF, GFM1, GH1, GHSR, GLB1, GLI1, GNRHR, GSTP1, GYPA, HAMP, HGF, HIF1A, HIF1AN, HMGB1, HSD11B1, HSPA5, IAPP, ID1, ID3, IGF1, IGF1R,
IGF2, IGFBP4, IL10, IL17A, IL1B, IL33, IL4, IL6, INHA, INHBA, ITGAV, ITGB3, KCNQ1OT1, KDR, KLK3, KRAS, KRT18, KRT7, LEP, LGR5, LOXL4, LPL, MAPT, MBOAT4, MIF,
MIR190A, MIR200B, MIR93, MLH1, MMP7, MMP9, MPO, MTHFR, MUTYH, MYC, MYO18B, NEDD8, NEWENTRY, NFKB1, NGF, NME1, NPPB, NPPC, NPR3, NRG1, OCRL, OSM, OSTN, P2RX7, PELP1,
PGR, PI3, PLEC, PPARA, PPP2R2B, PRKACA, PRKAR1A, PRL, PTCH1, PTEN, PTK2, RAB25, RAB4A, RARRES2, RBP4, RELA, REN, RETN, RHOA, RRAS, RTN4R, S1PR1, SCUBE3, SDC4, SELENOP,
SHBG, SLC2A1, SLC2A3, SLK, SLPI, SMAD4, SOD1, SPHK1, SPP1, SSH1, STK10, STK11, TAC1, TAC4, TERT, TGFB1, TGFBR2, TGM2, TLR2, TLR4, TNFRSF11A, TNFRSF11B, TNFRSF18, TNFSF11, TNFSF18,
TOP2A, TOR2A, TP53, TPMT, TWIST1, VEGFA, VHL, WASF2, XRCC1, YWHAQ
